Organism: Caenorhabditis elegans
Source: Alliance of Genome Resources disease annotations
Evidence codes: IEA electronic annotation

Associated genes (26):
- kin-3 (Casein kinase II subunit alpha): implicated via orthology, IEA based on Csnk2a2 (Mmu)
- snf-6 (Sodium-dependent acetylcholine transporter): implicated via orthology, IEA based on SLC6A14 (Hsa)
- F20D6.9 (Histone H2A/H2B/H3 domain-containing protein): implicated via orthology, IEA based on CSE4 (Sce)
- unc-8 (Degenerin unc-8): implicated via orthology, IEA based on Scnn1a (Rno)
- ccf-1 (CCR4-NOT transcription complex subunit 7): marker via orthology, IEA based on Cnot7 (Rno)
- adt-2 (A disintegrin and metalloproteinase with thrombospondin motifs adt-2;Peptidase M12B domain-containing protein): implicated via orthology, IEA based on Adamts16 (Rno)
- mthf-1 (putative methylenetetrahydrofolate reductase (NADPH)): implicated via orthology, IEA based on MTHFR (Hsa)
- mec-4 (Degenerin mec-4): implicated via orthology, IEA based on Scnn1a (Rno)
- gpx-3 (Glutathione peroxidase 3): marker via orthology, IEA based on Gpx3 (Rno)
- ver-1 (Protein ver-1): implicated via orthology, IEA based on Kit (Rno)
- deg-1 (Degenerin deg-1): implicated via orthology, IEA based on Scnn1a (Rno)
- unc-105 (Degenerin-like protein unc-105): implicated via orthology, IEA based on Scnn1a (Rno)
- F42C5.9 (PH domain-containing protein): implicated via orthology, IEA based on ACTL7A (Hsa)
- asic-1 (Degenerin-like protein asic-1): implicated via orthology, IEA based on Scnn1a (Rno)
- gpx-4 (Glutathione peroxidase): marker via orthology, IEA based on Gpx3 (Rno)
- ver-3 (Tyrosine-protein kinase receptor ver-3): implicated via orthology, IEA based on Kit (Rno)
- del-1 (Amiloride-sensitive sodium channel subunit alpha;Degenerin del-1): implicated via orthology, IEA based on Scnn1a (Rno)
- ver-4 (Tyrosine-protein kinase receptor ver-4): implicated via orthology, IEA based on Kit (Rno)
- gpx-5 (Glutathione peroxidase): marker via orthology, IEA based on Gpx3 (Rno)
- cap-1 (F-actin-capping protein subunit alpha): marker via orthology, IEA based on CAPZA3 (Hsa)
- mec-10 (Degenerin mec-10): implicated via orthology, IEA based on Scnn1a (Rno)
- asic-2 (Degenerin-like protein asic-2): implicated via orthology, IEA based on Scnn1a (Rno)
- H40L08.3 (Kinetochore-associated protein 1;Non-specific serine/threonine protein kinase): implicated via orthology, IEA based on Cfap57 (Mmu)
- del-4 (Amiloride-sensitive sodium channel): implicated via orthology, IEA based on Scnn1a (Rno)
- seip-1 (Seipin): implicated via orthology, IEA based on Bscl2 (Mmu)
- sma-2 (Dwarfin sma-2;MH2 domain-containing protein): marker via orthology, IEA based on Smad1 (Rno)

Further genes annotated to more specific terms (70):
- air-2 (Aurora/IPL1-related protein kinase 2)
- atg-4.2 (Cysteine protease atg-4.2)
- B0495.5 (thioredoxin domain-containing protein)
- bet-1 (Bromodomain-containing protein bet-1)
- C04E6.5 (ubiquitinyl hydrolase 1)
- dmd-7 (DM domain-containing protein)
- dmd-9 (DM domain-containing protein)
- dpy-19 (C-mannosyltransferase dpy-19)
- duo-1 (ubiquitinyl hydrolase 1)
- dyf-2 (WD repeat-containing protein dyf-2)
- dyla-1 (DYnein Light chain, Axonemal p28 type)
- dylt-2 (Tctex1 domain-containing protein 2)
- enpl-1 (Endoplasmin homolog)
- ercc-1 (ERCC1-like central domain-containing protein)
- F32D8.14 (Protein YIPF)
- gcna-1 (Germ cell nuclear acidic-1 protein)
- gopc-1 (Golgi-associated PDZ and coiled-coil motif-containing protein)
- him-14 (MutS protein homolog him-14)
- hrpl-1 (RRM domain-containing protein)
- hst-1 (Heparan sulfate N-sulfotransferase 1)
- ift-139 (Tetratricopeptide repeat protein 21 homolog)
- ift-74 (Intraflagellar transport protein 74 homolog)
- inos-1 (Inositol-3-phosphate synthase)
- K02E10.7 (Protein kinase domain-containing protein)
- kel-10 (Kelch repeat-containing protein kel-10)
- kin-4 (non-specific serine/threonine protein kinase)
- laf-1 (ATP-dependent RNA helicase laf-1)
- lin-53 (putative histone-binding protein lin-53)
- mog-2 (putative U2 small nuclear ribonucleoprotein A')
- mrck-1 (Serine/threonine-protein kinase mrck-1;non-specific serine/threonine protein kinase)
- msh-5 (MutS protein homolog 5)
- mxl-2 (Max-like protein homolog 2)
- nhr-25 (Nuclear hormone receptor family member nhr-25)
- npp-12 (BIG2 domain-containing protein)
- parn-1 (3'-5' exoribonuclease parn-1)
- pdha-1 (Pyruvate dehydrogenase E1 component subunit alpha;putative pyruvate dehydrogenase E1 component subunit alpha, mitochondrial)
- plc-4 (Phosphoinositide phospholipase C)
- pph-4.1 (Serine/threonine-protein phosphatase 4 catalytic subunit 1)
- pph-4.2 (Serine/threonine-protein phosphatase 4 catalytic subunit 2)
- ptp-3 (Tyrosine-protein phosphatase Lar-like;protein-tyrosine-phosphatase)
- R02E12.4 (Tektin)
- rba-1 (putative histone-binding protein rba-1)
- rpl-10L (Large ribosomal subunit protein uL16)
- rsa-1 (Serine/threonine-protein phosphatase 2A regulatory subunit rsa-1)
- rsp-1 (putative splicing factor, arginine/serine-rich 1)
- rsp-2 (putative splicing factor, arginine/serine-rich 2)
- sart-3 (Spliceosome associated factor 3, U4/U6 recycling protein)
- scc-3 (Cohesin subunit scc-3)
- scpr-1 (S phase cyclin A-associated protein in the endoplasmic reticulum N-terminal domain-containing protein)
- slo-1 (BK channel;Calcium-activated potassium channel slo-1)
- sulp-2 (STAS domain-containing protein)
- sulp-3 (Sulfate permease family protein 3)
- sulp-4 (STAS domain-containing protein)
- sulp-5 (STAS domain-containing protein)
- sulp-7 (SLC26A/SulP transporter domain-containing protein;STAS domain-containing protein)
- sulp-8 (STAS domain-containing protein)
- sun-1 (Sun domain-containing protein 1)
- sws-1 (SWIM-type domain-containing protein)
- T24B8.7 (UBA domain-containing protein)
- taf-4 (Transcription initiation factor TFIID subunit 4)
- taf-7.1 (TAFII55 protein conserved region domain-containing protein)
- taf-7.2 (TAFII55 protein conserved region domain-containing protein)
- ubc-3 (UBC core domain-containing protein;UBIQUITIN_CONJUGAT_2 domain-containing protein)
- unc-59 (Septin)
- vbh-1 (RNA helicase)
- zhp-1 (Zip homologous protein 1)
- zhp-2 (Zip homologous protein 2)
- zhp-3 (Zip homologous protein 3)
- zhp-4 (Zip homologous protein 4)
- znf-622 (C2H2-type domain-containing protein)

Disease: male infertility
The inability of the male to effect FERTILIZATION of an OVUM after a specified period of unprotected intercourse. Male sterility is permanent infertility.
Identifier: DOID:12336
Synonyms: male sterility; male sub-fertility; male subfertility
Parent terms: is a male reproductive system disease; is a infertility
Child terms with annotated genes: Sertoli cell-only syndrome (4); spermatogenic failure (48); azoospermia (29); oligospermia (8); Asthenozoospermia (5); Teratozoospermia (6)
